PMC3149084__F2
Homo sapiens, Harmonizome dataset PFOCR Pathway Figure Associations 2024

Single-run analysis of the yeast proteome by LC MS/MS (Pathway Figure Optical Character Recognition, )

Study: PMC3149084
Link: https://pfocr.wikipathways.org/figures/PMC3149084__F2.html
Set type: pathway
Association: protein-pathway associations extracted from figures in published literature
Measurement: association by literature curation

Genes (11):
- ACO1 (aconitase 1)
- ACO2 (aconitase 2)
- ENO2 (enolase 2)
- PGM2 (phosphoglucomutase 2)
- CIT (citron rho-interacting serine/threonine kinase)
- LAT (linker for activation of T cells)
- FBP1 (fructose-bisphosphatase 1)
- IDH2 (isocitrate dehydrogenase (NADP(+)) 2)
- PGM3 (phosphoglucomutase 3)
- IDH1 (isocitrate dehydrogenase (NADP(+)) 1)
- MDH1 (malate dehydrogenase 1)
